Transcription factor: FOXN2 (forkhead box N2)
Species: Homo sapiens
Database: ChEA3 tissue library, endocrine glands
Content: genes co-expressed with the factor in samples of this tissue

Co-expressed genes (300):
RLF, RP11-393I2.2, GEM, RBM15, ARL5B, HMGB1P14, RP11-18B3.2, RP11-575G13.2, ADNP2, TOP3A, LCORL, TATDN1P1, ZFYVE26, KPNA4, NUFIP2, CBX5P1, SAMTOR, TEX10, CCNT1, ELL, RP11-392O18.2, NEMP1, ZNF35, MXD1, ZNF670,
RASAL2, MTND5P26, FRRS1, ZNF322P1, NUP58, CTD-2540L5.9, OCLM, MARK2P8, MFAP3, SRFBP1, PLEKHF2, GAS2L3, TMPRSS15, SNAPC1, CTBP2P8, SRP72P2, MTND4P32, RBM27, ATP6V1B2, CELF1, ZNF654, ZNF281, SAMD8, RP4-814D15.1, TCF24,
APC, FERP1, HEXB, RP11-767N6.2, ZNF878, COX6A1P2, ABCE1, RNF114, RP11-201O14.1, PPM1D, M6PR, AC007279.2, ADAM20, POU5F1P4, ZBTB6, CKS1BP3, SIRT1, ZBTB11, CBL, CHD1, PI4K2A, UTP20, ZBTB34, RPL21P121, ZNF207,
AGFG1, RAB8B, RP11-45M22.4, RP11-397P13.6, NEU1, UBR4, KLHL11, TRPM7, RPL7AP65, RP11-737O24.3, CCNT2, RELT, ETF1P2, KDM5B, ZSCAN20, ZC3H11A, PPP1R15A, RP11-529H22.1, ADAM21, LRRC8E, RP11-225N10.3, DDX6, NFKBIB, ZFPM2, ZNF292,
PUM1, RP11-123N4.4, CLTC, GAD2, B3GNT5, NFIL3, KYAT1, TMEM38B, BLZF1, RALGAPA1P1, ATG14, RAD17P2, MTCYBP32, RP11-235P11.1, MTND4P15, HRH1, ARL8B, PLD6, TAF4B, AC092641.2, SWT1, ZNF695, ZBED6, RPL23AP30, RBM24,
PTAR1, MYSM1, RLIM, LAMP2, MAP3K19, RP11-544O24.2, RIOK3, NUP153, AC004945.1, SLC19A2, ZNF441, VPS18, MIPEPP1, SLC3A2, MTATP6P19, DLX2, MAFG, GNA13, WDR49, SHOX2, RP11-613M10.8, LIN54, RBM48P1, ETF1, NOC3L,
RPL12P24, SLC7A5P2, NPM1P26, GCNT7, RP5-864K19.6, AP004290.1, UHMK1, AC010240.2, DYRK3, RP11-156P1.2, ZMYND19P1, SEC61A2, CBX3P5, VAPA, GNG12, ELK1, UBXN7, AC007919.18, MAPK6, TAF9, CLDND1, ERI1, ZSWIM6, SPMIP2, RP11-157K17.5,
DIP2B, POLR3D, SGPP1, MOB1A, CREBRF, DMRTA1, TET3, C4orf46, MKLN1, MTCO2P19, ALKBH1, TXNDC16, MTCO3P19, CTD-2410N18.5, SOCS4, RP11-536L3.4, RC3H2, KLHL24, FEM1C, ZNF473, SNX30, RB1CC1, RHEB, AC006355.3, EAF1,
HBS1L, HIF1A, LIN7C, GNL2, PANK3, LY96, SLC7A5P1, PPP1R12A, PDHA1P1, RP11-635N19.2, PPP1R15B, RCOR1, RP3-522J7.5, MAGEA3, UBE2W, PIAS4, TNFSF9, TAS2R18P, ZNF317, PNRC2P1, ZNF800, TRPC4, OSTM1, POU2F1, FBXW7,
RP11-101O6.2, VPS26C, ATAD2, USP36, YOD1, ZNF805, CHRM4, HNRNPA1P68, GPR3, PEX13, SUMO4, FERMT2, PSMA2P1, SQSTM1, ATP13A3, RP11-18B3.3, EIF5A2, RRAGD, SPTLC1P1, SIAH1, ZFYVE1, ZBTB10, MED1, HNRNPK, CTD-2269E23.2,
ZSWIM4, FASTKD5, LPIN2, EPG5, RRN3, DUTP2, MAGEA2, YES1, AC002075.3, COQ10BP2, DOHH, RP11-673D15.9, RP11-345I18.4, THAP1, TYRO3P, GAPVD1, OSBPL8, PEA15, HMGB1P7, VMA21, FANCB, GLA, DBF4P1, PAXBP1, RAD18,
RP11-529K1.3, PRDX3P3, RP11-456P18.2, RPS26P6, SDCBP, UAP1L1, ZNF887P, PVR, PAQR3, RP11-406H23.5, ADAM17, TAF5, AP004289.1, AC005776.1, SLC43A1, RP11-272L13.4, OVGP1, IFRD1, SMCR8, PHB1P12, SPRTN, MEX3C, RHPN2, ATP6V1A, RPS6KC1
